DisGeNET Gene-Disease Associations
Organism: Homo sapiens
Source: Harmonizome
Gene-disease associations sourced from curated repositories, GWAS catalogues, animal models and the scientific literature

Nevoid Melanoma: BAP1, CTNNB1
Streptococcal Impetigo: MYOM2, PLG
Idiopathic Multicentric Osteolyses: MMP2
Lp(A) Deficiency, Congenital: LPA
Catheter Infection: NOD2, SERPINB9, SUMF2
Bizarre Leiomyoma: ESR1, FH, PGR
Congenital Hernia: AR
Angiofibroma, Somatic: MEN1
Borderline Hypertension: ACE, GJA4, NEFH
Abnormality Of The Stapes: SETBP1
  An abnormality of the stapes, a stirrup-shaped ossicle in the middle ear. (Human Phenotype Ontology, HP_0008628)
Synovial Sarcoma, Spindle Cell: BCL2, SS18, SSX1, SYT1
Cap Myopathy, Tpm3-Related (Disorder): TPM3
Allergy To Chlorpromazine: HLA-B
Gastric Schwannoma: NF2
Congenital Hypertrichosis Lanuginosa: ABCC9, FOXN1, KCNJ8, MAP2K6, MED23, SOX3
Cerebellar Malformation: AAR2, TMEM67
Cellular Neurothekeoma: CD68, DES, ENO2, MME, S100A1, S100B
Accessory Skeletal Muscle: PIK3CA
Folate-Unresponsive Megaloblastic Anemia: UMPS
  A type of megaloblastic anemia that does not improve upon administration of folate. Since vitamin B12 acts by promoting recycling of folate, administration of vitamin B12 also does not improve this type of anemia. (Human Phenotype Ontology, HP_0004826)
Chordoma Of Clivus: GSK3B, MGMT, SMARCB1
Wide Penis: AIP, GPR101, POLR3A
Familial Olivopontocerebellar Atrophy: ACHE, CHAT, SST
Dysgenesis Of The Basal Ganglia: TUBB2B
Hidradenitis: MC5R
Neurofibroma Of Subcutaneous Tissue: FBLIM1, GOPC, NF1
Loose Anagen Hair Syndrome: KRT75
Gastrooesophageal Heterotopia: ERBB2
Acquired Renal Cystic Disease: HILPDA
Cytosolic Acetoacetyl-Coa Thiolase Deficiency: ACAT2
Malan Overgrowth Syndrome: CACNA1A, NFIX
